GO0061205 paramesonephric duct development
Mus musculus, miEAA, miRWalk GO mature

microRNAs (2):
- mmu-miR-149-5p
- mmu-miR-30e-5p
